GO0030163 protein catabolic process
Mus musculus, miEAA, miRWalk GO mature

microRNAs (15):
- mmu-let-7b-5p
- mmu-miR-101a-3p
- mmu-miR-149-5p
- mmu-miR-15a-5p
- mmu-miR-19b-3p
- mmu-miR-24-3p
- mmu-miR-26a-5p
- mmu-miR-297a-5p
- mmu-miR-301b-3p
- mmu-miR-324-3p
- mmu-miR-340-5p
- mmu-miR-362-5p
- mmu-miR-541-5p
- mmu-miR-709
- mmu-miR-7b-5p
